# FEZF1 (FEZ family zinc finger 1)

Organism: Homo sapiens
Source: ChEA3, GTEx co-expression library
Content: the 300 genes whose expression follows the factor's most closely across GTEx samples

Co-expressed genes (300):
SOX14, ZCCHC12, PNMA6F, DIRAS3, OTP, HAP1, SLC17A6, CALY, CALCR, FEZF1-AS1, SOX1, PNMA5, ADCYAP1, RTP5, NGB, FNDC9, PRDM12, CNGB1, VAT1L, AIRE, RADX, GLRA2, B4GAT1, PEG3, ECE2,
MC3R, INPP5F, CENPVL3, CXXC4, GSX1, NAP1L5, TMEM17, MAGEL2, TUBB3, UNC5D, RTL1, SLC22A17, TMEM130, RAB3C, ACHE, SNCG, C22orf42, LY6H, NKX2-4, SOX3, SST, RHBDD2, TMEM255A, PCDH19, PEG10,
GABRA3, LINC01166, LINC01930, SLC9A6, BSCL2, UCHL1, TMEM35A, CENPVL1, PNMA2, SCG2, LRRC55, BEX1, PABPC1L2B, VSTM5, ECEL1, TMEM196, TERF2IP, SIX3, ZBTB8B, MINAR2, SEZ6L, ERAS, MAP2, EFNB3, BEX4,
PSMD10, SORCS3, GRM7, LINC02525, NAP1L3, PODXL2, ADCYAP1R1, PRDM13, GET1, OPRK1, DNER, GNG4, TMEM114, BSX, PNMA8B, GPRASP2, HACD3, PCDH15, VWC2L, NUDT11, PCDH11Y, PABPC1L2A, SMIM10L2B, PREPL, BEX3,
FBLL1, LUZP2, STK32A, SOX11, SCN9A, CD200, TSPYL4, DLX1, SLC6A11, SARAF, AVP, SCN3A, KBTBD6, NDN, CSMD3, SGSM1, LINC01833, SYNGR3, TMEM59L, BEX5, VGF, BEX2, LINC00237, PNMA8A, RND2,
SYT6, FAM169A, SNU13, PNMA3, GLRA3, TUBB2A, HS3ST4, PHYHIPL, KNCN, SMIM17, BTBD17, KCNIP1, USP11, MORN4, GABRG1, MAGEE1, TACR3, ZFR2, KLHDC10, SCOC, CASD1, ATP1A3, B3GAT2, GPR45, SHISAL2B,
OXT, CAMK2N2, CSMD2, ITM2C, PIANP, DACH2, RFK, HCRTR2, PRKACB, SEC61A2, MAGED4, STMN2, ZNF890P, NALF1, LRRC4B, MANEAL, TCEAL7, DZIP1, PAK3, SOX2, KLHL1, ATP13A2, TCEAL6, MAPRE3, MAGEH1,
GAP43, ACOT7, YWHAE, NOL4, TM2D3, CDS2, PCSK1, INA, GRIK1, CBLN4, PITHD1, MAP6, MEAF6, PEA15, NORAD, BRINP3, NCAM2, NSG2, ATCAY, GLRA1, RALYL, ZDHHC22, SLITRK1, MRFAP1, ANKRD34B,
ENKUR, GRIK4, CELF6, CELF5, ZSCAN1, GALNT16, GNG2, APBA1, ADGRA1, TMEM9, SLC26A11, HS6ST2, CCDC184, SMIM18, TCEAL2, MAGED4B, NECAP1, NECAB2, LYPD1, SLC7A14, LHX5, CSTPP1, GABRG3, TMEFF2, NOL4L-DT,
RAB3B, FAIM2, EPB41L1, TUBA1A, ABAT, KIF3A, LRRN2, CALB2, NRSN1, TMEM14A, RCN2, HES5, PCDH11X, LINC02136, DSCAM, ASIC2, GAD1, DYNLL2, DCX, GRIN3A, HRH3, TMEM179, NEXMIF, PLPPR3, NXPH1,
CDH4, AASDHPPT, TMIE, FNDC10, DCAKD, DNAL1, HMGCLL1, KIF21A, PTPRN2, PLPP4, SCD5, PRKAR1B, SMIM10L2A, KCNK18, DISP3, SYT5, ASTN1, DNAJC6, MC4R, MAPK4, ATP6V1A, C1QL2, CBX5, CALM2, VSTM2A,
KCNC4, MIR9-1HG, DTNA, SLC1A4, HMX1, PIRT, MSANTD1, DLL3, REEP2, DMRTC1B, LSAMP, NKAIN4, STMN3, CSRNP3, NDFIP1, TUBB2B, NLRP1, RAX, ARL6IP1, TMEM132A, MOAP1, KIFAP3, NLGN4X, TRO, GRIN2D
